Organism: Homo sapiens
Source: Harmonizome dataset Reactome Pathways
Set type: pathway
Association: protein-pathway associations from curated pathways
Measurement: association by literature curation

Genes (30):
- GLP2R (glucagon like peptide 2 receptor)
- GCGR (glucagon receptor)
- GNB2 (G protein subunit beta 2)
- GNG12 (G protein subunit gamma 12)
- GNG7 (G protein subunit gamma 7)
- SCTR (secretin receptor)
- ADCYAP1R1 (ADCYAP receptor type I)
- GNB1 (G protein subunit beta 1)
- GNG13 (G protein subunit gamma 13)
- GHRH (growth hormone releasing hormone)
- GNB4 (G protein subunit beta 4)
- GNGT2 (G protein subunit gamma transducin 2)
- GNGT1 (G protein subunit gamma transducin 1)
- GHRHR (growth hormone releasing hormone receptor)
- GNG2 (G protein subunit gamma 2)
- GLP1R (glucagon like peptide 1 receptor)
- ADCYAP1 (adenylate cyclase activating polypeptide 1)
- GNB3 (G protein subunit beta 3)
- GNB5 (G protein subunit beta 5)
- GIPR (gastric inhibitory polypeptide receptor)
- GNAS (GNAS complex locus)
- GNG4 (G protein subunit gamma 4)
- GNG5 (G protein subunit gamma 5)
- GNG8 (G protein subunit gamma 8)
- GNG3 (G protein subunit gamma 3)
- GIP (gastric inhibitory polypeptide)
- GNG11 (G protein subunit gamma 11)
- GCG (glucagon)
- GNG10 (G protein subunit gamma 10)
- SCT (secretin)

Set: Glucagon-type ligand receptors
Link: http://www.reactome.org/PathwayBrowser/#/R-HSA-420092
